NPSR1-AS1 (Homo sapiens): relations recorded in MSigDB transcription factor motif sets

NPSR1-AS1 has its expression controlled by HNF4A; NR2F2; PITX2; PPARA.